# Hepatitis B, Chronic

Organism: Homo sapiens
Source: Enrichr library DisGeNET
Set type: genes associated with a disease
Resource: https://www.disgenet.org

Genes (237):
ABCB1, ABCB4, ABCC6, ACE, ACP5, ADAM17, ADAR, ADH1B, AFP, AGO1, AGT, ALB, ALDH2, ANGPT2, APOA1, APOBEC3B, APOBEC3G, APRT, ASCC3, C9, CBLIF, CCL2, CCN2, CD14, CD163,
CD209, CD24, CD274, CD34, CD40, CD59, CD6, CD80, CD99, CDH1, CDR3, CDSN, CFB, CIITA, CNR1, CNR2, CSF2, CTLA4, CXCL10, CXCL8, CXCL9, CXCR2, CXCR5, CYP1A1, CYP27B1,
CYP2D6, CYP2R1, DNMT1, DSTN, EGF, EHMT2, EP400, ERBB4, ERVK-11, ERVK-19, ERVK-9, ERVW-1, ESR1, FASLG, FBL, FGL2, FH, FOXC1, FZD7, GEM, GEMIN4, GHRL, GPBAR1, GPT, GSN,
GSTK1, GSTM1, GSTM2, GSTP1, GZMB, HAMP, HAVCR2, HFE, HLA-A, HLA-B, HLA-C, HLA-DOA, HLA-DPA1, HLA-DPB1, HLA-DQA1, HLA-DQB1, HLA-DQB2, HLA-DRB1, HLA-G, HMGB1, HNF4A, HP, HSPA1L, HYCC1, IBSP,
IFNA1, IFNA13, IFNA2, IFNA5, IFNAR1, IFNAR2, IFNB1, IFNG, IFNL3, IL10, IL13, IL16, IL17A, IL17C, IL17D, IL18, IL1A, IL1B, IL1R1, IL1RN, IL2, IL21, IL21R, IL22, IL23A,
IL27, IL2RA, IL32, IL4, IL6, IRAK1, ISG20, JMJD6, KCTD9, KIF1B, KIR2DL1, KIR2DL3, KIR3DL1, KLRC1, KRT18, LEPR, LGALS3, LGALS3BP, LGALS9, LINC01194, LOC105369230, LTBR, MAPK8, MAVS, MBL2,
MBP, MDM2, MICA, MIF, MIR106A, MIR122, MIR146A, MIR192, MIR210, MIR214, MIR548J, MIR885, MIR99A, MMP2, MMP3, MMP9, MT-CO2, MYD88, MYDGF, NFKBIA, NOS2, NOTCH4, NR1H4, NR3C1, PAEP,
PAK3, PCNA, PDCD1, PNPLA3, POU5F1, PPARG, PPIG, PPIP5K1, PRF1, PTGS2, RBM45, RCOR3, RORA, RUNX3, SELE, SERPINH1, SFTA2, SLC10A1, SLC17A5, SLCO6A1, SOCS1, SOCS3, SP2, SPATA1, SPP1,
STAT1, STAT4, SUMO2, TBC1D9, TCF19, TGFA, TGFB1, THBS2, THBS4, TIMP1, TIMP2, TIPE2, TLR2, TLR3, TLR4, TLR7, TLR9, TNF, TNFAIP8, TNFRSF9, TNFSF10, TP53, TP53COR1, TRAF6, TRBV20OR9-2,
TSC1, TSC2, TXN, UBE2L3, UGT1A7, VARS2, VDR, VTN, WTAP, XPO4, XRCC1, ZBTB11
